altered vascular endothelial growth factor signaling pathway involving the main players
Rattus norvegicus, Rat Genome Database Pathway Ontology annotations

An altered VEGF signaling pathway due to mutation(s) in the main players. They include the various VEGF molecules and VEGF receptors.

Identifier: PW:0000351
Parent terms: is a altered vascular endothelial growth factor signaling pathway
Evidence codes: IMP mutant phenotype; ISO sequence orthology; ISS sequence or structural similarity

Genes annotated directly (3):
- Flt4 (Fms related receptor tyrosine kinase 4): ISS PMID:15563310
- Kdr (kinase insert domain receptor): IMP PMID:18221855
- Vegfa (vascular endothelial growth factor A): ISO PMID:18221855
